hepatocyte growth factor receptor signaling pathway
Xenopus laevis, Gene Ontology annotations

The series of molecular signals initiated by a ligand binding to a hepatocyte growth factor receptor, and ending with the regulation of a downstream cellular process, e.g. transcription.

Identifier: GO:0048012
Synonyms: HGF receptor signaling pathway; HGF receptor signalling pathway
Parent terms: is a cell surface receptor protein tyrosine kinase signaling pathway
Aspect: biological process
Evidence codes: IEA electronic annotation

Genes annotated directly (1):
- met.L (MET proto-oncogene, receptor tyrosine kinase L homeolog): acts upstream of or within, IEA
